Organism: Xenopus tropicalis
Source: Gene Ontology annotations
Aspect: biological process
Evidence codes: IBA biological aspect of ancestor; IEA electronic annotation

Genes annotated directly (2):
- nck1 (NCK adaptor protein 1): acts upstream of or within, IEA
- nck2 (NCK adaptor protein 2): acts upstream of or within, IEA

Genes annotated directly: involved in, IBA (13):
cdc42ep5 baiap2l1 evl cdc42ep2 baiap2 vasp LOC733735 cdc42ep4 XB5822256 cdc42ep3 LOC100485322 cdc42ep1 baiap2l2

Further genes annotated to more specific terms (1):
cracd

GO term: positive regulation of actin filament polymerization
Any process that activates or increases the frequency, rate or extent of actin polymerization.
Identifier: GO:0030838
Synonyms: positive regulation of actin polymerization; up regulation of actin filament polymerization; up-regulation of actin filament polymerization; upregulation of actin filament polymerization
Parent terms: is a regulation of actin filament polymerization; is a positive regulation of protein polymerization; is a positive regulation of cytoskeleton organization; is a positive regulation of supramolecular fiber organization
Regulates: positively regulates actin filament polymerization
Child terms with annotated genes: negative regulation of barbed-end actin filament capping (1)
